Organism: Homo sapiens
Source: Orphanet rare diseases and associated genes

Associated genes (1):
- TFE3 (transcription factor binding to IGHM enhancer 3): disease-causing germline mutation(s), PMID:30595499 PMID:31833172

Disease: Developmental delay-facial dysmorphism-Blaschko lines hypopigmentation-obesity-intellectual disability syndrome
Identifier: ORPHA:717846
Parent terms: is a Multiple congenital anomalies/dysmorphic syndrome-intellectual disability; is a Genetic hypopigmentation of the skin; is a Genetic multiple congenital anomalies/dysmorphic syndrome-intellectual disability
